# Ketoprofen Action Pathway

Organism: Rattus norvegicus
Source: SMPDB, Enrichment Map gene sets
Note: members projected from human orthologs

Genes (25):
Akr1c3, Alox12, Alox12b, Alox15, Alox15b, Alox5, Cbr1, Cyp2b2, Cyp2e1, Cyp2j4, Cyp2u1, Cyp4f17, Cyp4f18, Cyp4f4, Ephx2, Gpx1, Lta4h, Ltc4s, Prxl2b, Ptgds, Ptges, Ptgis, Ptgs1, Ptgs2, Tbxas1

Identifier: SMP0000085
